Organism: Mus musculus
Source: Enrichr library MGI Mammalian Phenotype 2017
Set type: genes associated with a phenotype

Genes (16):
- Acvrl1 (activin A receptor, type II-like 1)
- Bmp10 (bone morphogenetic protein 10)
- Commd9 (COMM domain containing 9)
- Cyp51 (cytochrome P450, family 51)
- Eloa (elongin A)
- Fgf16 (fibroblast growth factor 16)
- Fgf9 (fibroblast growth factor 9)
- Grk2 (G protein-coupled receptor kinase 2)
- Itpa (inosine triphosphatase (nucleoside triphosphate pyrophosphatase))
- Med1 (mediator complex subunit 1)
- Med24 (mediator complex subunit 24)
- Ncoa6 (nuclear receptor coactivator 6)
- Notch2 (notch 2)
- Pofut1 (protein O-fucosyltransferase 1)
- Tbx20 (T-box 20)
- Wnk1 (WNK lysine deficient protein kinase 1)

Gene list: MP:0002740 heart hypoplasia
